Gene list: actin filament binding (GO:0051015)
Species: Caenorhabditis elegans
Database: WormEnrichr library GO Molecular Function GeneRIF
Set type: genes linked to the term through PubMed papers that mention both

Genes (60):
fli-1, rsf-1, act-2, uig-1, cpna-1, mig-2, arp-6, cdc-42, mig-10, eff-1, vab-10, rpm-1, erm-1, lit-1, arx-7, atn-1, daf-6, rack-1, abi-1, pat-10, unc-33, ani-1, hmp-1, chdp-1, unc-60,
cas-1, tth-1, unc-45, rin-1, unc-53, unc-98, ced-10, unc-112, pat-3, mab-5, wsp-1, ina-1, cas-2, crp-1, msi-1, unc-78, unc-15, unc-87, pfn-1, sem-5, gsnl-1, nmy-2, sli-1, abl-1, unc-115,
lin-39, aipl-1, hsf-1, aqp-8, wve-1, fln-1, ccm-3, ttn-1, mig-13, unc-34
